Organism: Homo sapiens
Source: Enrichr library Orphanet Augmented 2021
Set type: genes associated with a disease
Resource: http://www.orphadata.org/

Genes (103):
ADAM8, ADGRE5, ALOX5AP, APOBEC3G, ARHGAP30, ARPC1B, ARPC2, B2M, BCL2A1, BTN3A2, CARD16, CASP1, CASP4, CCL3, CCL4, CCL4L2, CCL5, CCR7, CD48, CD52, CD58, CTSS, CYTH4, CYTIP, DOK2,
EVI2B, FCMR, FERMT3, FLT3LG, GIMAP2, GMFG, GPR132, GPR65, GPSM3, HCG4P11, HCST, HLA-B, ICAM3, IFI30, IFI35, IGFLR1, IL10RB, IL12B, IL12RB1, IL15RA, IL2RG, IRF1, IRF2, IRF5, ISG20,
LAT2, LPXN, LSP1, MAP2K3, MEI1, MLKL, MLX, MYO1G, NCF1, NCF1B, NCF1C, NCF2, NCF4, NFKB1, NFKBID, NLRC5, NMI, OASL, PLEK, PSMB10, PSMB8, PSMB9, PSME1, PTGER4, RAC2,
RASSF5, RELB, RHOG, RTP4, RUNX3, S1PR4, SASH3, SELPLG, SLAMF1, SLAMF7, SNX20, SP110, SQOR, STK10, STX11, TAP1, TAPBPL, TASL, TCIRG1, TIPE2, TNF, TNFAIP8, TNFRSF1B, TRADD, TRIM21,
TRIM38, TYMP, VNN2

Gene set: Takayasu arteritis ORPHA:3287
